Set: KSHV inflammatory cytokine syndrome
Species: Homo sapiens
Database: Enrichr library Rare Diseases AutoRIF Gene Lists
Set type: genes associated with a disease
Resource: https://amp.pharm.mssm.edu/geneshot/

Genes (14):
CD68 NODAL IL6 CD14 RCAN1 IL10 TNF CD19 IRF1 NFATC2 KIT CSF3R CD4 TAT
